microRNA set: negative regulation of oxidoreductase activity (GO:0051354)
Species: Homo sapiens
Database: miEAA, GO Annotations indirect mature

microRNAs (42):
hsa-let-7b-5p, hsa-miR-100-5p, hsa-miR-1253, hsa-miR-1304-3p, hsa-miR-1307-3p, hsa-miR-1343-3p, hsa-miR-181a-5p, hsa-miR-22-3p, hsa-miR-2276-3p, hsa-miR-26b-5p, hsa-miR-301b-3p, hsa-miR-3194-3p, hsa-miR-335-5p, hsa-miR-4284, hsa-miR-4294, hsa-miR-4638-5p, hsa-miR-4639-3p, hsa-miR-5001-3p, hsa-miR-548m, hsa-miR-5693, hsa-miR-5698, hsa-miR-580-3p, hsa-miR-6499-3p, hsa-miR-660-3p, hsa-miR-671-5p,
hsa-miR-6722-5p, hsa-miR-6741-3p, hsa-miR-6742-3p, hsa-miR-675-5p, hsa-miR-6770-5p, hsa-miR-6778-3p, hsa-miR-6783-3p, hsa-miR-6791-3p, hsa-miR-6794-3p, hsa-miR-6796-3p, hsa-miR-6829-3p, hsa-miR-6836-3p, hsa-miR-6852-5p, hsa-miR-6890-3p, hsa-miR-93-3p, hsa-miR-939-3p, hsa-miR-98-5p
